PPP1R1C
Homo sapiens, miEAA, miRTarBase mature

microRNAs (21):
- hsa-miR-1185-5p
- hsa-miR-5191
- hsa-miR-6894-5p
- hsa-miR-3679-5p
- hsa-miR-4768-3p
- hsa-miR-6826-5p
- hsa-miR-3977
- hsa-miR-770-5p
- hsa-miR-3173-3p
- hsa-miR-4712-5p
- hsa-miR-7158-5p
- hsa-miR-8485
- hsa-miR-936
- hsa-miR-4428
- hsa-miR-603
- hsa-miR-3119
- hsa-miR-146a-5p
- hsa-miR-4433a-3p
- hsa-miR-4521
- hsa-miR-767-3p
- hsa-miR-6891-5p
